# positive regulation of L-glutamate import across plasma membrane

Organism: Homo sapiens
Source: Gene Ontology annotations
Aspect: biological process
Evidence codes: IEA electronic annotation; ISS sequence or structural similarity

Any process that activates or increases the frequency, rate or extent of L-glutamate import into a cell.

Genes annotated directly (1):
- ARL6IP1 (ARL6 interacting reticulophagy regulator 1): involved in, ISS; IEA

Further genes annotated to more specific terms (2):
ITGB1, SLC17A8

Identifier: GO:0002038
Synonyms: up regulation of L-glutamate import; up-regulation of L-glutamate import; up-regulation of L-glutamate transport; upregulation of L-glutamate import
Parent terms: is a regulation of L-glutamate import across plasma membrane; is a positive regulation of organic acid transport; is a positive regulation of transmembrane transport; is a positive regulation of amino acid transport
Regulates: positively regulates L-glutamate import across plasma membrane
Child terms with annotated genes: positive regulation of glutamate uptake involved in transmission of nerve impulse (2)
